Organism: Dictyostelium discoideum
Source: Gene Ontology annotations
Aspect: molecular function
Evidence codes: IBA biological aspect of ancestor; IEA electronic annotation

Genes annotated directly (1):
- DDB_G0275269 (hypothetical protein): enables, IEA; IBA

Genes annotated directly: enables, IEA (37):
pks10, pks13, pks14, pks16, pks17, pks18, pks19, pks2, pks21, pks22, pks23, pks24, pks25, pks27, pks28, pks29, pks3, pks30, pks31, pks32, pks33, pks34, pks35, pks36, pks38,
pks39, pks40, pks41, pks42, pks44, pks5, pks6, pks7, pks8, pks9, stlA, stlB

GO term: 3-oxoacyl-[acyl-carrier-protein] synthase activity
Catalysis of the reaction: acyl-[acyl-carrier protein] + malonyl-[acyl-carrier protein] = 3-oxoacyl-[acyl-carrier protein] + CO2 + [acyl-carrier protein].
Identifier: GO:0004315
Synonyms: 3-oxoacyl-[acyl-carrier protein] synthase activity; 3-oxoacyl-ACP synthase activity; ketoacyl-ACP synthase activity
Parent terms: is a acyltransferase activity, transferring groups other than amino-acyl groups
